heart
Homo sapiens, Harmonizome dataset Phosphosite Textmining Biological Term Annotations

1: A hollow muscular organ of vertebrate animals that by its rhythmic contraction acts as a force pump maintaining the circulation of the blood. 2: A structure in an invertebrate animal functionally analogous to the vertebrate heart. (BRENDA Tissue and Enzyme Source Ontology, BTO_0000562)

Set type: biological term
Association: protein-biological term associations by occurrence of biological term in abstracts of publications describing phosphosite on protein
Measurement: association by text-mining

Genes (201):
IKBKB, MCU, HSPB6, DMTN, RYR2, SMAD2, EGFR, AKAP9, PPP2R5D, MAP2K5, CKM, CDKN1B, GSK3B, PITPNC1, ERBB4, CREB1, SRC, CSF1R, TH, MAP2K1, CACNA1C, PDHA1, PRKCB, KCNH2, CACNB2,
KCNJ12, KCND3, PLEKHG5, ERBB2, REM1, CPT1A, MEF2A, INSR, MAPKAPK2, PPP1CA, TTN, ATP5PD, HSF1, PRKACA, NOS1, TPM1, PFKFB2, PRKACB, RELA, MAPK14, PRKCE, EEF2, RYR1, GATA4, SMYD2,
EIF4E, NOS3, SLC9A1, TNNT2, MEF2C, STAT5A, PRKAA1, CHGA, COX5A, EIF4EBP1, MYOZ2, CTNNB1, PRKAR2A, RPS6KA5, SHC1, TEAD4, PDCD10, PIK3R1, NOL3, PDE4D, GRK5, MAPK8IP3, CACNA1D, GP1BA, PTK2B,
FOXO1, MAP2K4, IFI16, RPS6KA2, SAMSN1, CITED2, SMYD3, CRYAB, CDH1, TRPC3, SH2B2, MYL7, PIK3CG, RPS6KA1, KCNQ1, RB1, PPP1R3A, CAMK2D, MTOR, PLA2G4A, SLN, HDAC5, TSC1, NFKBIA, AGTR1,
MAPKAPK3, SDC4, TDP2, NDUFA1, CHUK, LPIN1, MAPK3, PPP2CA, HSPB8, DES, BCKDHA, FXYD1, TRPC6, PRKD1, KCNE2, ACACB, PPP1R1A, ALOX5, COX5B, PRKCA, SCN5A, NKX2-5, POLR2A, ACACA, MYBPC3,
AKT1S1, TSC2, MYL2, PCSK9, MT-CO2, CAV1, GRK2, SRI, PAK1, RPS6, COX4I1, KCNJ11, HCN2, HCN4, PDIA3, PTPN11, MITF, AKT1, PDE8A, GJC1, GAPDH, PRKAR1A, NPR1, KCNA2, FOXO3,
H3C14, COX7C, HSPB1, TP53, PLN, PKN1, TNNI3, LIPE, FABP3, MAP4, CAMK2A, CLDN1, PRKCD, SMAD3, SLC4A3, RPS6KB1, PDPK1, JAK2, MAPK1, AQP2, HDAC2, AATF, STAT3, PEBP1, PXN,
IRS1, AKT2, EIF4G1, GJA1, ADRB2, PRKCZ, HDAC4, SLC9A3, MAPK7, PTK2, SLC8A1, PRKAA2, BAD, GSK3A, JUN, KDR, MAPK8, ATP2B2, COMT, SP1, PPP3CA, STAT1, PIK3R3, PFKFB3, CYCS,
C1QBP
